Organism: Homo sapiens
Source: Harmonizome dataset KEGG Pathways
Set type: pathway
Association: protein-pathway associations from curated pathways
Measurement: association by literature curation

Genes (11):
- CYP11B1 (cytochrome P450 family 11 subfamily B member 1)
- AKR1C4 (aldo-keto reductase family 1 member C4)
- CYP21A2 (cytochrome P450 family 21 subfamily A member 2)
- CYP11A1 (cytochrome P450 family 11 subfamily A member 1)
- CYP11B2 (cytochrome P450 family 11 subfamily B member 2)
- HSD3B1 (hydroxy-delta-5-steroid dehydrogenase, 3 beta- and steroid delta-isomerase 1)
- HSD3B2 (hydroxy-delta-5-steroid dehydrogenase, 3 beta- and steroid delta-isomerase 2)
- CYP17A1 (cytochrome P450 family 17 subfamily A member 1)
- HSD11B1 (hydroxysteroid 11-beta dehydrogenase 1)
- AKR1D1 (aldo-keto reductase family 1 member D1)
- HSD11B2 (hydroxysteroid 11-beta dehydrogenase 2)

Gene list: c21 steroid hormone metabolism
The chemical reactions and pathways involving C21-steroid hormones, steroid compounds containing 21 carbons which function as hormones. (Gene Ontology, GO_0008207)
